Organism: Mus musculus
Source: TFLink, small- and large-scale evidence (part 4 of 4)

Targets, continued:
Setd1a, Setd1b, Setd2, Setd3, Setd5, Setd6, Setd7, Setdb2, Setx, Sez6l2, Sf1, Sf3a1, Sf3a2, Sf3a3, Sf3b1, Sf3b2, Sf3b3, Sf3b4, Sf3b6, Sfi1, Sfmbt1, Sfpq, Sfr1, Sfrp4, Sfswap,
Sft2d1, Sft2d2, Sfta2, Sftpc, Sfxn1, Sfxn2, Sfxn4, Sfxn5, Sgcb, Sgf29, Sgip1, Sgk1, Sgk2, Sgk3, Sgms1, Sgms2, Sgo1, Sgo2, Sgpl1, Sgpp1, Sgsh, Sgsm1, Sgsm2, Sgsm3, Sgta,
Sgtb, Sh2b1, Sh2b2, Sh2b3, Sh2d1b1, Sh2d3c, Sh2d5, Sh2d6, Sh3bgrl, Sh3bgrl2, Sh3bgrl3, Sh3bp1, Sh3bp2, Sh3bp4, Sh3bp5, Sh3bp5l, Sh3d19, Sh3gl1, Sh3glb1, Sh3kbp1, Sh3pxd2a, Sh3pxd2b, Sh3tc1, Sh3yl1, Shank1,
Shank2, Shank3, Sharpin, Shb, Shbg, Shc1, Shc2, Shc3, Shc4, Shcbp1, Shcbp1l, Shf, Shfl, Shisa3, Shisa5, Shkbp1, Shld1, Shld2, Shmt1, Shoc2, Shox2, Shpk, Shprh, Shq1, Shroom1,
Shtn1, Siae, Siah1a, Siah1b, Siah2, Sidt1, Sidt2, Siglec1, Siglec5, Siglece, Siglecg, Sigmar1, Sik1, Sik2, Sik3, Sike1, Sil1, Sin3a, Sin3b, Sinhcaf, Sipa1, Sipa1l1, Sipa1l3, Sir2l1, Siral2,
Sirpa, Sirpb1a, Sirpb1b, Sirpb1c, Sirpd, Sirt1, Sirt2, Sirt3, Sirt4, Sirt6, Sirt7, Siva1, Six1, Six5, Ska1, Ska2, Ska3, Skap2, Ski, Skic2, Skic3, Skic8, Skida1, Skil, Skp1,
Skp2, Sla, Slain2, Slamf1, Slamf6, Slamf7, Slamf8, Slamf9, Slbp, Slc10a3, Slc10a6, Slc10a7, Slc11a1, Slc11a2, Slc12a1, Slc12a2, Slc12a4, Slc12a6, Slc12a7, Slc12a9, Slc13a1, Slc13a2, Slc14a1, Slc15a3, Slc15a4,
Slc15a5, Slc16a1, Slc16a10, Slc16a11, Slc16a13, Slc16a14, Slc16a3, Slc16a6, Slc17a5, Slc17a8, Slc17a9, Slc18a1, Slc19a1, Slc19a2, Slc1a2, Slc1a4, Slc1a5, Slc1a7, Slc20a1, Slc20a2, Slc22a12, Slc22a14, Slc22a15, Slc22a21, Slc22a4,
Slc22a5, Slc23a1, Slc23a2, Slc23a3, Slc23a4, Slc24a3, Slc24a5, Slc25a1, Slc25a10, Slc25a11, Slc25a12, Slc25a13, Slc25a15, Slc25a16, Slc25a17, Slc25a18, Slc25a19, Slc25a20, Slc25a22, Slc25a23, Slc25a24, Slc25a25, Slc25a26, Slc25a27, Slc25a28,
Slc25a29, Slc25a3, Slc25a30, Slc25a32, Slc25a33, Slc25a35, Slc25a36, Slc25a38, Slc25a39, Slc25a4, Slc25a40, Slc25a42, Slc25a43, Slc25a44, Slc25a45, Slc25a46, Slc25a5, Slc25a51, Slc25a53, Slc26a11, Slc26a2, Slc26a3, Slc26a6, Slc26a7, Slc26a9,
Slc27a1, Slc27a2, Slc27a4, Slc27a6, Slc28a2, Slc29a1, Slc29a3, Slc29a4, Slc2a1, Slc2a12, Slc2a13, Slc2a3, Slc2a4, Slc2a5, Slc2a6, Slc2a8, Slc2a9, Slc30a1, Slc30a3, Slc30a4, Slc30a5, Slc30a6, Slc30a7, Slc30a9, Slc31a1,
Slc31a2, Slc33a1, Slc33a2, Slc35a1, Slc35a2, Slc35a3, Slc35a4, Slc35a5, Slc35b1, Slc35b2, Slc35b4, Slc35c1, Slc35d1, Slc35d2, Slc35e1, Slc35e2, Slc35e3, Slc35f5, Slc35f6, Slc35g1, Slc35g3, Slc35h1, Slc36a1, Slc36a2, Slc36a4,
Slc37a2, Slc37a3, Slc38a1, Slc38a10, Slc38a12, Slc38a2, Slc38a6, Slc38a7, Slc38a9, Slc39a1, Slc39a10, Slc39a11, Slc39a13, Slc39a14, Slc39a2, Slc39a3, Slc39a4, Slc39a6, Slc39a7, Slc39a8, Slc39a9, Slc3a2, Slc40a1, Slc41a1, Slc41a2,
Slc41a3, Slc43a2, Slc43a3, Slc44a1, Slc44a3, Slc45a3, Slc45a4, Slc46a1, Slc46a3, Slc48a1, Slc49a3, Slc49a4, Slc4a1, Slc4a11, Slc4a1ap, Slc4a2, Slc4a4, Slc4a7, Slc50a1, Slc52a2, Slc5a1, Slc5a11, Slc5a3, Slc5a6, Slc5a9,
Slc60a1, Slc60a2a, Slc60a2b, Slc60a2c, Slc61a1, Slc66a1, Slc66a2, Slc66a3, Slc68a1, Slc68a2, Slc6a11, Slc6a12, Slc6a17, Slc6a19, Slc6a21, Slc6a4, Slc6a6, Slc6a8, Slc6a9, Slc71a2, Slc72a1, Slc75a1, Slc7a1, Slc7a11, Slc7a13,
Slc7a2, Slc7a5, Slc7a6, Slc7a6os, Slc7a7, Slc8a2, Slc8a3, Slc8b1, Slc9a1, Slc9a2, Slc9a3, Slc9a4, Slc9a5, Slc9a6, Slc9a8, Slc9a9, Slc9b2, Slc9d1, Slco2a1, Slco2b1, Slco3a1, Slco4a1, Slco6d1, Slf1, Slf2,
Slfn1, Slfn2, Slfn3, Slfn4, Slfn5, Slfn8, Slfn9, Slirp, Slit2, Slitrk6, Slk, Slmap, Slpi, Sltm, Slu7, Slx1b, Slx4, Slx4ip, Slx9, Smad1, Smad2, Smad3, Smad4, Smad6, Smad7,
Smad9, Smagp, Smap1, Smap2, Smarca4, Smarca5, Smarcad1, Smarcal1, Smarcb1, Smarcc1, Smarcc2, Smarcd1, Smarcd2, Smarcd3, Smarce1, Smc1a, Smc2, Smc3, Smc4, Smc5, Smc6, Smchd1, Smco2, Smco3, Smcp,
Smcr8, Smdt1, Smg1, Smg5, Smg6, Smg7, Smg8, Smg9, Smim10l1, Smim11, Smim12, Smim13, Smim14, Smim15, Smim17, Smim19, Smim26, Smim29, Smim3, Smim30, Smim33, Smim35, Smim7, Smim8, Smn1,
Smndc1, Smox, Smpd1, Smpd3, Smpd4, Smpdl3a, Smpdl3b, Sms, Smtn, Smu1, Smurf1, Smyd3, Smyd4, Smyd5, Snai1, Snai2, Snai3, Snap23, Snap29, Snap47, Snapc1, Snapc2, Snapc3, Snapc4, Snapc5,
Snapin, Snd1, Snf8, Snhg16, Snip1, Snn, Snrk, Snrnp200, Snrnp25, Snrnp27, Snrnp40, Snrnp48, Snrnp70, Snrpa, Snrpa1, Snrpb, Snrpb2, Snrpc, Snrpd1, Snrpd2, Snrpd3, Snrpe, Snrpf, Snrpg, Snrpn,
Snta1, Sntb2, Snu13, Snupn, Snurf, Snw1, Snx1, Snx10, Snx11, Snx12, Snx13, Snx14, Snx15, Snx16, Snx17, Snx18, Snx19, Snx2, Snx20, Snx21, Snx24, Snx25, Snx27, Snx29, Snx3,
Snx30, Snx32, Snx33, Snx4, Snx5, Snx6, Snx7, Snx8, Soat1, Soat2, Socs1, Socs2, Socs3, Socs4, Socs5, Socs6, Socs7, Sod1, Sod2, Son, Sorbs1, Sorbs2, Sorbs3, Sord, Sort1,
Sos1, Sos2, Sowahb, Sowahc, Sox12, Sox15, Sox17, Sox4, Sox8, Sox9, Sp1, Sp100, Sp110, Sp140l2, Sp3, Sp4, Sp6, Sp7, Spa17, Spaca6, Spaca9, Spag11, Spag17, Spag4, Spag5,
Spag6, Spag7, Spag9, Spart, Spata1, Spata13, Spata17, Spata2, Spata20, Spata24, Spata31d1a, Spata31d1d, Spata31e2, Spata33, Spata6, Spata6l, Spata7, Spats2, Spc24, Spc25, Spcs1, Spcs2, Spcs3, Spdl1, Spdya,
Spdye4a, Spdye4b, Specc1, Specc1l, Speer4d, Spef1, Spef1l, Spef2, Speg, Spem2, Spg11, Spg21, Spg7, Sphk1, Sphk2, Spi1, Spic, Spice1, Spidr, Spindoc, Spink10, Spink2, Spint1, Spire1, Spire2,
Spmap2l, Spmip11, Spmip2, Spmip7, Spns1, Spns2, Spns3, Spock1, Spon2, Spop, Spopl, Spout1, Spp1, Sppl2a, Sppl2b, Sppl3, Spr, Spred1, Spred2, Spred3, Spring1, Sprn, Sprr1a, Sprr2h, Sprr5,
Sprtn, Spry1, Spry2, Spry4, Spryd3, Spryd4, Spryd7, Spsb1, Spsb2, Spsb3, Spsb4, Sptan1, Sptbn1, Sptbn4, Sptlc1, Sptlc2, Sptssa, Spty2d1, Spz1, Sqle, Sqor, Sqstm1, Sra1, Src, Srcap,
Srcin1, Srd5a1, Srd5a3, Srebf1, Srebf2, Srek1ip1, Srf, Srfbp1, Srgap1, Srgap2, Srgap3, Srgn, Sri, Srl, Srm, Srp14, Srp19, Srp68, Srp72, Srp9, Srpk1, Srpk2, Srpra, Srprb, Srpx2,
Srr, Srrd, Srrm1, Srrm2, Srrm3, Srrt, Srsf1, Srsf10, Srsf11, Srsf2, Srsf3, Srsf4, Srsf5, Srsf6, Srsf7, Srsf9, Srxn1, Ss18, Ss18l1, Ss18l2, Ssb, Ssbp1, Ssbp2, Ssbp3, Ssbp4,
Ssc4d, Ssc5d, Ssh1, Ssh2, Ssmem1, Ssna1, Sspn, Ssr1, Ssr2, Ssr3, Ssr4, Ssrp1, Sstr2, Ssu72, Ssx2ip, St13, St3gal2, St3gal3, St3gal4, St3gal5, St3gal6, St6gal1, St6galnac2, St6galnac3, St6galnac4,
St6galnac6, St7, St7l, St8sia3, St8sia4, St8sia6, Stab1, Stab2, Stac3, Stag1, Stag2, Stag3, Stam, Stam2, Stambp, Stambpl1, Stap1, Stard10, Stard3, Stard3nl, Stard4, Stard5, Stard6, Stard7, Stard8,
Stard9, Stat3, Stat5a, Stat5b, Stat6, Stau1, Stau2, Stbd1, Stc2, Steap3, Stil, Stim1, Stim2, Stimate, Sting1, Stip1, Stk10, Stk11, Stk11ip, Stk16, Stk17b, Stk24, Stk25, Stk3, Stk32c,
Stk35, Stk36, Stk38, Stk38l, Stk4, Stk40, Stmn1, Stn1, Stom, Stoml1, Stoml2, Ston2, Stox2, Stpg1, Stpg2, Stra6l, Strada, Stradb, Strap, Strbp, Strip1, Strip2, Strn3, Strn4, Stt3a,
Stt3b, Stub1, Stx11, Stx12, Stx16, Stx17, Stx18, Stx3, Stx4a, Stx5a, Stx6, Stx7, Stx8, Stxbp1, Stxbp2, Stxbp3, Stxbp4, Stxbp5, Stxbp6, Styk1, Styx, Styxl1, Styxl2, Sub1, Sucla2,
Suclg1, Sucnr1, Suco, Suds3, Sufu, Sugct, Sugp1, Sugp2, Sugt1, Sulf1, Sulf2, Sult2a8, Sult2b1, Sult4a1, Sult6b1, Sult6b2, Sumf1, Sumf2, Sumo1, Sumo2, Sumo3, Sun1, Sun2, Suox, Supt16,
Supt20, Supt3, Supt4a, Supt5, Supt6, Supt7l, Supv3l1, Surf1, Surf2, Surf6, Susd1, Susd2, Susd3, Susd4, Susd6, Suv39h1, Suv39h2, Suz12, Sv2c, Svil, Swap70, Swi5, Swsap1, Swt1, Syap1,
Syce2, Sycp3, Syf2, Syk, Sympk, Syn1, Syncrip, Syndig1, Syne2, Syne3, Syngr1, Syngr2, Syngr4, Synj1, Synj2, Synj2bp, Synpo, Synpo2, Synrg, Syp, Sypl1, Sypl2, Sys1, Syt11, Syt12,
Syt2, Sytl1, Syvn1, Szt2, Tab1, Tab2, Tab3, Tac1, Tac4, Tacc1, Tacc2, Tacc3, Taco1, Tada1, Tada2b, Tada3, Taf1, Taf10, Taf11, Taf12, Taf13, Taf15, Taf1a, Taf1c, Taf1d,
Taf3, Taf4, Taf4b, Taf5, Taf5l, Taf6, Taf6l, Taf7, Taf8, Taf9, Tagap, Tagap1, Tagln2, Tal1, Taldo1, Tamalin, Tamm41, Tanc2, Tango2, Tank, Taok1, Taok2, Taok3, Tap1, Tapbp,
Tapbpl, Tapt1, Tarbp2, Tardbp, Tarm1, Tars1, Tars2, Tars3, Tas1r1, Tas2r124, Tas2r137, Tas2r138, Tasl2, Tasor2, Tasp1, Tatdn1, Tatdn2, Tatdn3, Tax1bp1, Tax1bp3, Taz, Tbata, Tbc1d1, Tbc1d10a, Tbc1d10b,
Tbc1d10c, Tbc1d12, Tbc1d13, Tbc1d14, Tbc1d15, Tbc1d17, Tbc1d19, Tbc1d2, Tbc1d20, Tbc1d22a, Tbc1d22b, Tbc1d23, Tbc1d24, Tbc1d25, Tbc1d2b, Tbc1d30, Tbc1d31, Tbc1d32, Tbc1d4, Tbc1d5, Tbc1d7, Tbc1d9, Tbc1d9b, Tbca, Tbcc,
Tbccd1, Tbcd, Tbce, Tbcel, Tbck, Tbk1, Tbkbp1, Tbl1x, Tbl1xr1, Tbl2, Tbl3, Tbp, Tbpl1, Tbr1, Tbrg1, Tbrg4, Tbx19, Tbx21, Tbx22, Tbx3, Tbxas1, Tcaim, Tcam1, Tcea1, Tceal1,
Tceal8, Tceal9, Tceanc, Tceanc2, Tcerg1, Tcf12, Tcf19, Tcf20, Tcf24, Tcf25, Tcf3, Tcf4, Tcf7l2, Tchp, Tcim, Tcirg1, Tcn2, Tcof1, Tcp1, Tcp11, Tcp11l1, Tcp11l2, Tcta, Tcte2, Tctn1,
Tctn3, Tdg, Tdp1, Tdp2, Tdrd3, Tdrd5, Tdrd7, Tdrkh, Tec, Tecpr1, Tecpr2, Tecr, Tedc1, Tedc2, Teddm1a, Tef, Tefm, Telo2, Ten1, Tenm3, Tenm4, Tent2, Tent4a, Tent4b, Tent5a,
Tent5b, Tent5c, Tent5d, Tep1, Tepsin, Terf1, Terf2, Terf2ip, Tes, Tesc, Tesk1, Tesk2, Tesmin, Tet1, Tet2, Tet3, Tex10, Tex14, Tex2, Tex261, Tex264, Tex28, Tex30, Tex9, Tfam,
Tfap4, Tfb1m, Tfb2m, Tfcp2, Tfdp1, Tfdp2, Tfe3, Tfeb, Tfec, Tff3, Tfg, Tfip11, Tfpi2, Tfpt, Tfr2, Tfrc, Tg, Tgds, Tgfb1, Tgfb3, Tgfbr1, Tgfbr2, Tgfbr3l, Tgfbrap1, Tgif1,
Tgif2, Tgm1, Tgm2, Tgs1, Tha1, Thada, Thap1, Thap11, Thap12, Thap2, Thap3, Thap4, Thap7, Thbd, Thbs1, Thbs3, Thbs4, Them4, Them6, Them7, Themis2, Thg1l, Thnsl1, Thoc1, Thoc2,
Thoc2l, Thoc3, Thoc6, Thop1, Thra, Thrap3, Thrb, Thsd1, Thsd7a, Thtpa, Thumpd1, Thumpd2, Thumpd3, Tia1, Tial1, Tiam1, Ticam1, Ticam2, Ticrr, Tifa, Tigar, Tigd2, Tigd3, Tigd5, Timcc,
Timd4, Timeless, Timm10, Timm10b, Timm13, Timm17a, Timm17b, Timm21, Timm22, Timm23, Timm29, Timm44, Timm50, Timm8a1, Timm8b, Timm9, Timmdc1, Timp1, Timp2, Timp3, Timp4, Tinag, Tinagl1, Tinf2, Tiparp,
Tipin, Tiprl, Tirap, Tjap1, Tjp1, Tjp2, Tjp3, Tk1, Tk2, Tkt, Tlcd1, Tlcd2, Tlcd3a, Tlcd3b, Tle1, Tle3, Tle4, Tle5, Tle6, Tlk1, Tlk2, Tln1, Tlnrd1, Tlr1, Tlr11,
Tlr13, Tlr2, Tlr4, Tlr5, Tlr6, Tlr7, Tlr8, Tlr9, Tlx2, Tlx3, Tm2d1, Tm2d2, Tm2d3, Tm4sf19, Tm4sf5, Tm6sf1, Tm7sf2, Tm9sf1, Tm9sf2, Tm9sf3, Tm9sf4, Tma16, Tma7, Tmbim1, Tmbim4,
Tmbim6, Tmbim7, Tmc1, Tmc3, Tmc6, Tmc8, Tmcc1, Tmcc2, Tmcc3, Tmco1, Tmco4, Tmco6, Tmed1, Tmed10, Tmed2, Tmed3, Tmed4, Tmed5, Tmed7, Tmed8, Tmed9, Tmem100, Tmem101, Tmem106a, Tmem106b,
Tmem106c, Tmem107, Tmem109, Tmem11, Tmem116, Tmem119, Tmem120a, Tmem120b, Tmem123, Tmem125, Tmem126a, Tmem126b, Tmem127, Tmem128, Tmem129, Tmem131, Tmem131l, Tmem132a, Tmem135, Tmem138, Tmem140, Tmem141, Tmem143, Tmem144, Tmem147,
Tmem14a, Tmem14c, Tmem150a, Tmem150b, Tmem151a, Tmem154, Tmem156, Tmem160, Tmem161a, Tmem161b, Tmem164, Tmem165, Tmem167, Tmem167b, Tmem168, Tmem169, Tmem170, Tmem170b, Tmem175, Tmem177, Tmem179b, Tmem18, Tmem183a, Tmem184a, Tmem184b,
Tmem184c, Tmem185b, Tmem186, Tmem19, Tmem190, Tmem191, Tmem192, Tmem198, Tmem198b, Tmem200b, Tmem201, Tmem203, Tmem205, Tmem208, Tmem209, Tmem214, Tmem216, Tmem217, Tmem218, Tmem219, Tmem220, Tmem221, Tmem222, Tmem223, Tmem229b,
Tmem230, Tmem231, Tmem234, Tmem237, Tmem238, Tmem240, Tmem242, Tmem243, Tmem247, Tmem248, Tmem25, Tmem253, Tmem256, Tmem258, Tmem259, Tmem260, Tmem263, Tmem266, Tmem267, Tmem268, Tmem271rt, Tmem273, Tmem278, Tmem33, Tmem35b,
Tmem37, Tmem38a, Tmem38b, Tmem39a, Tmem39b, Tmem40, Tmem41a, Tmem41b, Tmem42, Tmem43, Tmem50a, Tmem50b, Tmem51, Tmem53, Tmem54, Tmem59, Tmem60, Tmem62, Tmem63a, Tmem63b, Tmem64, Tmem65, Tmem67, Tmem68, Tmem69,
Tmem70, Tmem71, Tmem79, Tmem80, Tmem82, Tmem87a, Tmem87b, Tmem9, Tmem97, Tmem9b, Tmf1, Tmie, Tmigd1, Tmod1, Tmod3, Tmppe, Tmprss11d, Tmprss4, Tmsb10, Tmsb4x, Tmt1a, Tmtc1, Tmtc2, Tmtc3, Tmtc4,
Tmub1, Tmub2, Tmx1, Tmx3, Tmx4, Tnf, Tnfaip1, Tnfaip2, Tnfaip3, Tnfaip6, Tnfaip8, Tnfaip8l1, Tnfaip8l2, Tnfaip8l3, Tnfrsf10b, Tnfrsf11a, Tnfrsf12a, Tnfrsf13b, Tnfrsf14, Tnfrsf1a, Tnfrsf1b, Tnfrsf21, Tnfrsf22, Tnfrsf23, Tnfrsf26,
Tnfrsf9, Tnfsf10, Tnfsf12, Tnfsf13, Tnfsf13b, Tnfsf14, Tnfsf18, Tnfsf4, Tnfsf8, Tnfsf9, Tnfsfm13, Tnik, Tnip1, Tnip2, Tnip3, Tnk2, Tnks, Tnks2, Tnnc2, Tnni1, Tnni2, Tnnt1, Tnnt3, Tnpo1, Tnpo2,
Tnpo3, Tnr, Tnrc18, Tnrc6a, Tnrc6b, Tnrc6c, Tns1, Tns3, Tns4, Tob1, Tob2, Toe1, Togaram1, Togaram2, Tollip, Tom1, Tom1l1, Tom1l2, Tomm20, Tomm22, Tomm34, Tomm40, Tomm40l, Tomm5, Tomm6,
Tomm7, Tomm70a, Tomt, Top1, Top1mt, Top2a, Top2b, Top3a, Top3b, Topbp1, Topors, Tor1a, Tor1aip1, Tor1aip2, Tor1b, Tor2a, Tor3a, Tor4a, Tox2, Tox4, Tpbg, Tpcn1, Tpcn2, Tpd52, Tpd52l2,
Tpgs1, Tpgs2, Tph1, Tph2, Tpi1, Tpk1, Tpm1, Tpm3, Tpm4, Tpmt, Tpp1, Tpp2, Tppp, Tppp3, Tpr, Tpra1, Tprg1l, Tprkb, Tprn, Tpsg1, Tpst1, Tpst2, Tpt1, Tpx2, Tra2a,
Tra2b, Trabd, Tradd, Traf1, Traf2, Traf3, Traf3ip2, Traf3ip3, Traf5, Traf6, Traf7, Trafd1, Traip, Trak2, Tram1, Tram2, Trap1, Trappc1, Trappc10, Trappc12, Trappc13, Trappc14, Trappc2, Trappc2b, Trappc2l,
Trappc3, Trappc4, Trappc5, Trappc6b, Trappc8, Trappc9, Trav10n, Trav14-3, Trav4-4-dv10, Trav6-4, Trav6n-6, Trbj1-1, Trbj1-2, Trbj1-3, Trbj1-4, Trbv1, Trbv12-1, Trbv19, Trbv2, Trdmt1, Treh, Trem1, Trem2, Trem3, Treml4,
Treml6, Trex1, Trf, Trh, Trhde, Trhr, Triap1, Trib1, Trib3, Trim11, Trim12c, Trim13, Trim14, Trim15, Trim16, Trim17, Trim2, Trim21, Trim23, Trim24, Trim25, Trim26, Trim27, Trim28, Trim29,
Trim3, Trim30a, Trim30b, Trim30c, Trim30d, Trim31, Trim32, Trim34a, Trim35, Trim36, Trim37, Trim39, Trim41, Trim44, Trim45, Trim46, Trim47, Trim56, Trim59, Trim6, Trim65, Trim68, Trim69, Trim7, Trim8,
Trim80, Trim9, Trio, Triobp, Trip10, Trip11, Trip12, Trip13, Trip4, Trip6, Trir, Trit1, Trmo, Trmt1, Trmt10a, Trmt10b, Trmt10c, Trmt11, Trmt112, Trmt13, Trmt1l, Trmt2a, Trmt2b, Trmt44, Trmt5,
Trmt6, Trmt61a, Trmu, Trnau1ap, Trnt1, Troap, Trp53, Trp53bp1, Trp53bp2, Trp53i11, Trp53i13, Trp53inp1, Trp53inp2, Trp53rka, Trp53rkb, Trpc1, Trpc4ap, Trpc7, Trpm1, Trpm2, Trpm4, Trpm7, Trpm8, Trps1, Trpv1,
Trpv2, Trpv4, Trrap, Trub1, Trub2, Try5, Tsacc, Tsc1, Tsc2, Tsc22d1, Tsc22d2, Tsc22d3, Tsc22d4, Tsen15, Tsen2, Tsen34, Tsen54, Tsfm, Tsg101, Tsga10, Tshr, Tshz1, Tshz2, Tsku, Tsn,
Tsnax, Tsnaxip1, Tspan1, Tspan13, Tspan14, Tspan15, Tspan17, Tspan3, Tspan31, Tspan32, Tspan33, Tspan4, Tspan5, Tspan8, Tspo, Tspo2, Tspoap1, Tspyl1, Tspyl2, Tspyl3, Tspyl4, Tsr1, Tsr2, Tsr3, Tssc4,
Tssk3, Tssk6, Tst, Tstd2, Tstd3, Ttbk1, Ttbk2, Ttc1, Ttc12, Ttc13, Ttc14, Ttc16, Ttc17, Ttc19, Ttc21a, Ttc21b, Ttc27, Ttc3, Ttc32, Ttc33, Ttc34, Ttc38, Ttc39a, Ttc39b, Ttc39c,
Ttc39d, Ttc4, Ttc41, Ttc5, Ttc7, Ttc8, Ttc9c, Ttf1, Ttf2, Tti1, Tti2, Ttk, Ttll1, Ttll11, Ttll12, Ttll13, Ttll4, Ttll5, Ttll9, Ttpa, Ttpal, Ttyh1, Ttyh3, Tuba1a, Tuba1b,
Tuba1c, Tuba4a, Tubb2a, Tubb2b, Tubb3, Tubb4a, Tubb4b, Tubb5, Tubb6, Tubd1, Tube1, Tubg1, Tubgcp2, Tubgcp3, Tubgcp4, Tubgcp5, Tubgcp6, Tufm, Tuft1, Tulp3, Tulp4, Tusc2, Tusc3, Tut1, Tut4,
Tut7, Tvp23b, Twf1, Twf2, Twnk, Txk, Txlna, Txlnb, Txn1, Txn2, Txndc11, Txndc12, Txndc15, Txndc16, Txndc17, Txndc2, Txndc5, Txndc9, Txnip, Txnl1, Txnl4a, Txnl4b, Txnrd1, Txnrd2, Txnrd3,
Tyms, Tyro3, Tyrobp, Tysnd1, Tyw1, Tyw2, Tyw3, Tyw5, Tzmp1, U2af1, U2af1l4, U2af2, U2surp, U90926, Uaca, Uap1, Uap1l1, Uba1, Uba2, Uba3, Uba5, Uba52, Uba6, Uba7, Ubac1,
Ubac2, Ubald1, Ubald2, Ubap1, Ubap2, Ubap2l, Ubash3b, Ubb, Ubc, Ube2b, Ube2c, Ube2d1, Ube2d2a, Ube2d3, Ube2e1, Ube2e2, Ube2e3, Ube2f, Ube2g1, Ube2g2, Ube2h, Ube2i, Ube2j1, Ube2j2, Ube2k,
Ube2l3, Ube2l6, Ube2m, Ube2n, Ube2o, Ube2q1, Ube2q2, Ube2r2, Ube2s, Ube2t, Ube2u, Ube2v1, Ube2v2, Ube2w, Ube2z, Ube3a, Ube3c, Ube3d, Ube4a, Ube4b, Ubfd1, Ubiad1, Ubl3, Ubl4a, Ubl5,
Ubl7, Ublcp1, Ubn1, Ubn2, Ubox5, Ubp1, Ubqln1, Ubqln2, Ubqln4, Ubr1, Ubr2, Ubr3, Ubr4, Ubr5, Ubr7, Ubtd1, Ubtd2, Ubxn1, Ubxn11, Ubxn2a, Ubxn2b, Ubxn4, Ubxn6, Ubxn7, Ubxn8,
Uchl3, Uchl5, Uck1, Uck2, Uckl1, Ucp2, Uevld, Ufc1, Ufd1, Ufl1, Ufm1, Ufsp1, Ufsp2, Ugcg, Ugdh, Uggt1, Uggt2, Ugp2, Ugt1a6a, Ugt1a6b, Ugt2b34, Ugt3a2, Uhmk1, Uhrf1, Uhrf2,
Ulbp1, Ulk1, Ulk2, Ulk3, Ulk4, Umad1, Umps, Unc119, Unc119b, Unc13a, Unc13b, Unc13d, Unc45a, Unc45b, Unc50, Unc5b, Unc5c, Unc5cl, Unc93b1, Ung, Unk, Unkl, Uox, Upf1, Upf2,
Upf3a, Upf3b, Upk1b, Upp1, Upp2, Uqcc1, Uqcc2, Uqcc3, Uqcc4, Uqcc5, Uqcc6, Uqcr10, Uqcr11, Uqcrb, Uqcrc1, Uqcrc2, Uqcrfs1, Uqcrh, Uqcrq, Urah, Urb1, Urb2, Urgcp, Urm1, Urod,
Uros, Usb1, Use1, Usf1, Usf2, Usf3, Ush1c, Ush2a, Ushbp1, Uso1, Usp1, Usp10, Usp12, Usp14, Usp15, Usp16, Usp18, Usp19, Usp2, Usp20, Usp21, Usp22, Usp24, Usp25, Usp27x,
Usp28, Usp3, Usp30, Usp31, Usp32, Usp33, Usp34, Usp35, Usp36, Usp37, Usp38, Usp39, Usp4, Usp40, Usp42, Usp45, Usp46, Usp47, Usp48, Usp49, Usp5, Usp53, Usp54, Usp6nl, Usp8,
Usp9x, Uspl1, Ust, Utp11, Utp14b, Utp15, Utp18, Utp20, Utp23, Utp25, Utp3, Utp4, Utp6, Utrn, Uty, Uvrag, Uvssa, Uxs1, Uxt, Vac14, Vamp1, Vamp2, Vamp3, Vamp4, Vamp5,
Vamp8, Vapa, Vapb, Vars1, Vars2, Vash2, Vasn, Vasp, Vav1, Vav2, Vav3, Vbp1, Vcam1, Vcan, Vcf1, Vcf2, Vcl, Vcp, Vcpip1, Vcpkmt, Vdac1, Vdac2, Vdac3, Vdr, Vegfa,
Vegfb, Vezf1, Vezt, Vgf, Vgll3, Vgll4, Vhl, Vim, Vipas39, Vipr1, Vipr2, Virma, Vkorc1, Vkorc1l1, Vldlr, Vma12, Vma21, Vma22, Vmac, Vmn1r225, Vmn1r30, Vmn1r31, Vmn1r32, Vmn1r4, Vmn1r8,
Vmn2r12, Vmn2r87, Vmn2r97, Vmp1, Vnn3, Vopp1, Vpreb1a, Vps11, Vps13a, Vps13b, Vps13d, Vps16, Vps18, Vps25, Vps26a, Vps26b, Vps26c, Vps28, Vps29, Vps33a, Vps33b, Vps35, Vps35l, Vps36, Vps37a,
Vps37b, Vps37c, Vps39, Vps41, Vps45, Vps4a, Vps4b, Vps50, Vps51, Vps52, Vps53, Vps54, Vps72, Vps8, Vps9d1, Vrk1, Vrk2, Vrk3, Vsig1, Vsig10, Vsig8, Vsir, Vstm2l, Vta1, Vti1a,
Vti1b, Vtn, Vwa1, Vwa2, Vwa3a, Vwa5a, Vwa5b1, Vwa8, Vwf, Wac, Wapl, Wars1, Wars2, Was, Wasf1, Wasf2, Washc1, Washc2, Washc3, Washc4, Washc5, Wasl, Wbp1, Wbp11, Wbp1l,
Wbp2, Wbp4, Wdcp, Wdfy1, Wdfy2, Wdfy3, Wdfy4, Wdhd1, Wdpcp, Wdr1, Wdr11, Wdr12, Wdr13, Wdr18, Wdr19, Wdr24, Wdr25, Wdr26, Wdr3, Wdr31, Wdr33, Wdr35, Wdr36, Wdr37, Wdr38,
Wdr4, Wdr41, Wdr43, Wdr44, Wdr45, Wdr45b, Wdr46, Wdr47, Wdr48, Wdr5, Wdr53, Wdr54, Wdr55, Wdr59, Wdr5b, Wdr6, Wdr62, Wdr7, Wdr70, Wdr72, Wdr73, Wdr74, Wdr75, Wdr76, Wdr77,
Wdr81, Wdr82, Wdr83, Wdr83os, Wdr86, Wdr89, Wdr90, Wdr91, Wdr93, Wdsub1, Wdtc1, Wee1, Wfdc10, Wfdc17, Wfdc18, Wfdc3, Wfikkn1, Wfs1, Whr1, Whrn, Wif1, Wipf1, Wipf2, Wipi1, Wipi2,
Wiz, Wls, Wnk1, Wnk2, Wnt1, Wnt10b, Wnt11, Wnt16, Wnt2b, Wnt5b, Wnt6, Wrap53, Wrap73, Wrn, Wrnip1, Wsb1, Wsb2, Wscd1, Wscd2, Wtap, Wwc2, Wwox, Wwp1, Wwp2, Xab2,
Xaf1, Xbp1, Xcl1, Xdh, Xiap, Xirp1, Xkr4, Xkr5, Xkr6, Xkr8, Xndc1, Xntrpc, Xpa, Xpc, Xpnpep1, Xpnpep2, Xpnpep3, Xpo1, Xpo4, Xpo5, Xpo6, Xpo7, Xpot, Xpr1, Xrcc1,
Xrcc2, Xrcc3, Xrcc4, Xrcc5, Xrcc6, Xrn1, Xrn2, Xrra1, Xtbd1, Xxylt1, Xylt1, Xylt2, Yae1d1, Yaf2, Yap1, Yars1, Yars2, Ybx1, Ybx2, Ybx3, Ydjc, Yeats2, Yeats4, Yif1a, Yif1b,
Yipf1, Yipf2, Yipf3, Yipf4, Yipf5, Yipf6, Yipf7, Yjefn3, Yju2, Yju2b, Ykt6, Ylpm1, Yme1l1, Yod1, Ypel1, Ypel3, Ypel4, Ypel5, Yrdc, Ythdc1, Ythdf1, Ythdf2, Ythdf3, Ywhab, Ywhag,
Ywhah, Ywhaq, Ywhaz, Yy1, Yy2, Zbed3, Zbed4, Zbed6, Zbp1, Zbtb1, Zbtb10, Zbtb11, Zbtb12, Zbtb14, Zbtb16, Zbtb17, Zbtb18, Zbtb2, Zbtb20, Zbtb21, Zbtb22, Zbtb24, Zbtb25, Zbtb26, Zbtb3,
Zbtb32, Zbtb33, Zbtb35, Zbtb37, Zbtb38, Zbtb4, Zbtb40, Zbtb41, Zbtb42, Zbtb43, Zbtb44, Zbtb45, Zbtb46, Zbtb48, Zbtb49, Zbtb5, Zbtb6, Zbtb7a, Zbtb7b, Zbtb8os, Zbtb9, Zc2hc1a, Zc2hc1c, Zc3h10, Zc3h11a,
Zc3h12a, Zc3h12c, Zc3h13, Zc3h14, Zc3h15, Zc3h18, Zc3h3, Zc3h4, Zc3h6, Zc3h7a, Zc3h8, Zc3hav1, Zc3hc1, Zc4h2, Zcchc10, Zcchc14, Zcchc17, Zcchc2, Zcchc24, Zcchc3, Zcchc4, Zcchc7, Zcchc8, Zcchc9, Zcrb1,
Zcwpw1, Zdhhc12, Zdhhc13, Zdhhc14, Zdhhc16, Zdhhc17, Zdhhc18, Zdhhc2, Zdhhc20, Zdhhc21, Zdhhc24, Zdhhc3, Zdhhc4, Zdhhc5, Zdhhc6, Zdhhc7, Zdhhc8, Zdhhc9, Zeb1, Zeb2, Zer1, Zfand1, Zfand2a, Zfand2b, Zfand3,
Zfand4, Zfand5, Zfas1, Zfat, Zfc3h1, Zfhx2, Zfhx3, Zfp1, Zfp1003, Zfp1006, Zfp1007, Zfp1008, Zfp101, Zfp106, Zfp108, Zfp11, Zfp110, Zfp111, Zfp113, Zfp119a, Zfp119b, Zfp12, Zfp120, Zfp128, Zfp141,
Zfp142, Zfp143, Zfp146, Zfp148, Zfp157, Zfp160, Zfp169, Zfp174, Zfp180, Zfp182, Zfp184, Zfp189, Zfp202, Zfp207, Zfp212, Zfp213, Zfp217, Zfp219, Zfp235, Zfp236, Zfp239, Zfp24, Zfp248, Zfp26, Zfp260,
Zfp263, Zfp266, Zfp267, Zfp27, Zfp273, Zfp277, Zfp28, Zfp280b, Zfp280c, Zfp280d, Zfp287, Zfp292, Zfp3, Zfp300, Zfp316, Zfp318, Zfp319, Zfp322a, Zfp324, Zfp326, Zfp329, Zfp335, Zfp341, Zfp346, Zfp35,
Zfp354b, Zfp354c, Zfp358, Zfp36, Zfp365, Zfp367, Zfp369, Zfp36l1, Zfp36l2, Zfp382, Zfp383, Zfp384, Zfp385a, Zfp385c, Zfp386, Zfp39, Zfp395, Zfp397, Zfp398, Zfp40, Zfp407, Zfp408, Zfp41, Zfp410, Zfp414,
Zfp418, Zfp420, Zfp422, Zfp423, Zfp426, Zfp428, Zfp429, Zfp438, Zfp444, Zfp446, Zfp451, Zfp455, Zfp456, Zfp457, Zfp458, Zfp459, Zfp46, Zfp462, Zfp467, Zfp473, Zfp488, Zfp493, Zfp51, Zfp511, Zfp512,
Zfp512b, Zfp513, Zfp516, Zfp518a, Zfp518b, Zfp523, Zfp524, Zfp526, Zfp532, Zfp54, Zfp541, Zfp558, Zfp560, Zfp563, Zfp566, Zfp568, Zfp574, Zfp58, Zfp580, Zfp583, Zfp592, Zfp593, Zfp595, Zfp597, Zfp598,
Zfp60, Zfp605, Zfp606, Zfp607b, Zfp608, Zfp609, Zfp61, Zfp617, Zfp618, Zfp62, Zfp622, Zfp623, Zfp628, Zfp629, Zfp637, Zfp638, Zfp639, Zfp64, Zfp644, Zfp646, Zfp65, Zfp652, Zfp653, Zfp655, Zfp658,
Zfp661, Zfp663, Zfp664, Zfp667, Zfp668, Zfp672, Zfp677, Zfp68, Zfp687, Zfp688, Zfp689, Zfp69, Zfp691, Zfp692, Zfp696, Zfp7, Zfp703, Zfp704, Zfp706, Zfp707, Zfp708, Zfp709, Zfp710, Zfp712, Zfp715,
Zfp719, Zfp729a, Zfp729b, Zfp738, Zfp74, Zfp740, Zfp746, Zfp747, Zfp747l1, Zfp748, Zfp759, Zfp760, Zfp764, Zfp764l1, Zfp768, Zfp770, Zfp771, Zfp777, Zfp784, Zfp786, Zfp787, Zfp788, Zfp790, Zfp799, Zfp800,
Zfp809, Zfp81, Zfp810, Zfp811, Zfp82, Zfp821, Zfp825, Zfp827, Zfp830, Zfp839, Zfp84, Zfp846, Zfp865, Zfp866, Zfp867, Zfp868, Zfp87, Zfp871, Zfp874a, Zfp874b, Zfp882, Zfp9, Zfp90, Zfp91, Zfp933,
Zfp935, Zfp936, Zfp94, Zfp940, Zfp941, Zfp942, Zfp945, Zfp948, Zfp949, Zfp950, Zfp953, Zfp954, Zfp956, Zfp958, Zfp959, Zfp961, Zfp963, Zfp971, Zfp974, Zfp975, Zfp976, Zfp984, Zfp988, Zfp994, Zfp995,
Zfpl1, Zfpm1, Zfr, Zfr2, Zfx, Zfyve1, Zfyve16, Zfyve19, Zfyve26, Zfyve27, Zfyve28, Zfyve9, Zgpat, Zgrf1, Zhx1, Zhx2, Zhx3, Zic4, Zkscan1, Zkscan14, Zkscan17, Zkscan3, Zkscan4, Zkscan5, Zkscan6,
Zkscan8, Zmat1, Zmat2, Zmat3, Zmat5, Zmiz1, Zmiz2, Zmpste24, Zmym1, Zmym3, Zmym4, Zmym5, Zmym6, Zmynd10, Zmynd11, Zmynd12, Zmynd15, Zmynd19, Zmynd8, Znfx1, Zng1, Znhit1, Znhit2, Znhit3, Znhit6,
Znrd2, Znrf1, Znrf2, Znrf3, Zp1, Zpbp, Zpld2, Zpr1, Zranb1, Zranb2, Zranb3, Zrsr2, Zrsr2-ps1, Zscan12, Zscan2, Zscan20, Zscan21, Zscan22, Zscan26, Zscan29, Zswim1, Zswim2, Zswim3, Zswim4, Zswim6,
Zswim7, Zswim8, Zswim9, Zup1, Zw10, Zwilch, Zwint, Zxdc, Zyg11b, Zyx, Zzef1, Zzz3

Transcription factor: Atf3 (activating transcription factor 3)
